Organism: Candida tropicalis MYA-3404
Source: Gene Ontology annotations
Aspect: biological process
Evidence codes: IEA electronic annotation

Genes annotated directly: acts upstream of or within, IEA (8):
GRR1, SSN3, FGR3, PTC2, UME6, CYR1, RCA1, PDE2

GO term: cellular response to carbon dioxide
Any process that results in a change in state or activity of a cell (in terms of movement, secretion, enzyme production, gene expression, etc.) as a result of a carbon dioxide (CO2) stimulus.
Identifier: GO:0071244
Parent terms: is a response to carbon dioxide; is a cellular response to oxygen-containing compound
